Organism: Homo sapiens
Source: miEAA, miRBase Seed family mature

microRNAs (1):
hsa-miR-215-3p

microRNA set: CUGUCAU
